Organism: Homo sapiens
Source: Probes & Drugs

Targets (6):
- HPGD (15-hydroxyprostaglandin dehydrogenase): biochemical pActivity 4.6
- HTT (huntingtin): biochemical pActivity 4.45
- KMT2A (lysine methyltransferase 2A): biochemical pActivity 4.6
- LMNA (lamin A/C): biochemical pActivity 4.9
- MEN1 (menin 1): biochemical pActivity 4.6
- NPSR1 (neuropeptide S receptor 1): biochemical pActivity 4.9

Compound: PD230638
